Immunoglobulin gamma Fc receptor IIB (FCGR2B)
Therapeutic Target Database, clinical trial target

Gene: FCGR2B
Synonyms: Low affinity immunoglobulin gamma Fc region receptor II-b; IgG Fc receptor II-b; FcRII-b; Fc-gamma-RIIb; Fc-gamma RII-b; FCG2B; CDw32 B; CD32 B
Class: Immunoglobulin
Function: Receptor for the Fc region of complexed or aggregated immunoglobulins gamma. Low affinity receptor. Involved in a variety of effector and regulatory functions such as phagocytosis of immune complexes and modulation of antibody production by B-cells. Binding to this receptor results in down-modulation of previous state of cell activation triggered via antigen receptors on B-cells (BCR), T-cells (TCR) or via another Fc receptor. Isoform IIB1 fails to mediate endocytosis or phagocytosis. Isoform IIB2 does not trigger phagocytosis.

Drugs by highest clinical status
Phase 2: Xmab 5871 (modulator)
Phase 1/2: BI 1206
Phase 1: MGD010 (modulator)
